# Myopia

Organism: Homo sapiens
Source: Enrichr library GeDiPNet 2023
Set type: genes associated with a disease
Resource: http://gedipnet.bicnirrh.res.in/

Genes (389):
DSCAML1 MYOC ATP6V1E1 IFT52 LAMA2 BCL11B ADAMTS2 C12orf57 XYLT1 SLC25A12 DLG2 PTPN11 CCNQ TAF1 UBE3B ZNF536 SAMD5 PACS1 FBN1 MAF DPYD BMP6 B3GLCT TCF20 FXYD2
WAC P3H2 CTNNB1 VARS1 BPTF RAD51 COL11A2 PMM2 ASPA PRIMPOL OAT BMP3 UCHL1 VIPR2 ERCC3 ZMAT4 STRN4 ZNF292 GJD2 CYP1B1 SFRP4 ADAMTS17 RBM10 CDC45 IFIH1
LINC01991 ASXL1 NCAPH2 ELP1 MC1R ADGRV1 DAG1 PIK3R1 UBE3A SYNGAP1 GJA1 RFC2 LAMB2 FANCI EFL1 MAP2K2 TRNT1 CACNA1F SOX5 GTPBP2 NSD1 ADAMTSL1 WDR35 AKT1 TRIT1
APH1B NRAS USP9X SNTB1 TRPM1 PCYT1A TRAF7 CRYBB2 IRX5 FKBP14 IFT43 NONO KIAA0586 ZEB2 GTF2I PIK3CA GPR179 ZDHHC24 SH2B1 PRDM5 LARGE1 TULP1 RPGR NDP CPSF2
LRPAP1 LOXL3 EXOC6B MAGEL2 GTF2H5 GRM6 TSPAN10 POLR3A ACOX1 CHM PTEN ZSWIM6 OR7E94P ZNF285 WDR19 ANKRD11 ZBTB38 TWIST2 RDH5 RPL10 CASK AGK BBS12 SAG COL4A5
SIX6 MYO5A PML GJC2 ZNF644 COL9A2 DEAF1 CDK13 RNF113A SCO2 SLC2A10 CLDN19 CHST14 LRRC4C BTD GJA8 SHISA6 RAI1 YME1L1 TTC8 VPS13B LRP2 TYR CRYBB1 MTOR
NOTCH2 TRAPPC11 PLOD1 RSRC2 SLITRK6 HTT PUF60 LIMK1 PHIP GNB3 TBL2 RAD21 SDHB ERBB3 RGR PDE11A CNGB3 FLI1 POMK RP2 LINC00989 ABCC6 HSPG2 COL10A1 MECP2
FLG PTPN5 RP1 BMP4 HUWE1 CDCA3 CRYGD MBTPS2 TFAP2B NFIA AMMECR1 COL4A1 SPTBN1 POMGNT1 KCNQ5 CCDST COL11A1 SLC19A1 KDM5C ARR3 GPR143 PACS2 CHD7 DNAJC21 ELN
KIF11 DHX15 IFT122 RASGRF1 THOC6 OPTN PTPRN2 POGZ GMPPB ZNF408 ATP6V0A2 ENPP1 MYO7A CBS OCA2 COL1A1 SIM1 LTBP2 NDE1 SLC25A4 MIR100HG PAX2 CRYGC NTM KCNH1
COL9A3 GPD2 HS6ST2 WHRN HDAC8 KRAS SLC24A1 TEAD1 LRFN5 SLC12A6 GLRB CANT1 GRK1 HADHA COL2A1 ACSL4 RBFOX1 CHMP1A BLOC1S3 MBD5 LRIT3 ALDH18A1 TJP2 MPLKIP BMP2
THRB TIMM8A KMT2A CAMK2G SMC1A FBN2 GLE1 SDHD GNPTG LIG4 JAG1 SMS ARID1B BBS1 SPATA22 MYO5B PRSS56 TMEM94 EED ALDH3A2 POLR3B ARCN1 EXOSC2 KCNE5 NAV3
PSMD12 CLIP2 FKRP SMC3 RIN2 CLDN16 CABP4 FLII TFAP2A GZF1 VCAN POMT2 ATP6V1A KDM5B CFAP418 PPP2R5D EPHA2 LINC02649 ERCC2 PXYLP1 PDE6B TTN-AS1 LAMA1 RMRP PDZD7
OPN1MW CRYBA4 SEC23B NT5DC1 EMC1 RECQL4 BAZ1B NT5C2 CRIPT SETD5 COL5A1 ZNF469 BRAF NPLOC4 TCF7L2 NDUFB11 XYLT2 LINC00862 AGBL5 KLLN KCNV2 BICC1 CACNA2D4 PLOD3 CLSTN2
COL4A4 TTN GPAA1 POMT1 LINC02714 BFSP2 ADAMTS10 GTF2IRD1 GTF2E2 COL5A2 KCNMA1-AS1 RHO USH2A B3GALNT2 COL6A1 CCDC28B STIM1 COL4A3 B3GALT6 SRPK2 OPN1LW TGFBR1 FKTN ATAD3A ATRX
COL9A1 TUB PZP EIF2S3 MYH11 IGF1 NIPBL TBC1D24 TACC2 SKI FRMPD2 IRF2BPL NYX GNAT1 ANTXR1 SMARCAL1 PTPRD COL18A1 MIPEP GRIA4 HACE1 P4HA2 MAP2K1 DENND1A KCNMA1
P4HTM TRIM8 CRYAA SDHC CSPP1 RAB28 NSUN2 SLC39A5 NTRK2 SON KLHL7 IQSEC2 TCF4 EHMT1
